# nascent polypeptide-associated complex

Organism: Bos taurus
Source: Gene Ontology annotations
Aspect: cellular component
Evidence codes: IBA biological aspect of ancestor; IEA electronic annotation

A heterodimeric protein complex that can reversibly bind to ribosomes, and is located in direct proximity to newly synthesized polypeptide chains as they emerge from the ribosome.

Genes annotated directly (3):
- A0A3Q1MNN0: part of, IBA
- NACAD (NAC alpha domain containing): part of, IEA
- NACA (nascent polypeptide associated complex subunit alpha): part of, IEA

Identifier: GO:0005854
Synonyms: NAC; NACA
Parent terms: is a protein-containing complex; part of cytoplasm
